# MP_DECREASED_TEAR_PRODUCTION

Organism: Mus musculus
Source: MSigDB 2026.2.Mm, Mammalian Phenotype Ontology

decreased production of the amount of fluid produced in the eye

Members (9):
- Aqp5 (aquaporin 5)
- Aire (autoimmune regulator)
- Nfkbiz (nuclear factor of kappa light polypeptide gene enhancer in B cells inhibitor, zeta)
- Sod1 (superoxide dismutase 1, soluble)
- Ccl21a (C-C motif chemokine ligand 21 (serine))
- Idnk (IDNK gluconokinase)
- Adcyap1 (adenylate cyclase activating polypeptide 1)
- Id3 (inhibitor of DNA binding 3)
- Nrtn (neurturin)

Exact source: MP:0020220
